# ATPase-coupled transmembrane transporter activity

Organism: Macaca mulatta
Source: Gene Ontology annotations
Aspect: molecular function
Evidence codes: IBA biological aspect of ancestor; IEA electronic annotation; ISS sequence or structural similarity

Primary active transporter of a solute across a membrane, via the reaction: ATP + H2O = ADP + phosphate, to directly drive the transport of a substance across a membrane. The transport protein may be transiently phosphorylated (P-type transporters), or not (ABC-type transporters and other families of transporters). Primary active transport occurs up the solute's concentration gradient and is driven by a primary energy source.

Genes annotated directly (3):
- ABCB5 (ATP binding cassette subfamily B member 5): enables, IBA; IEA
- ABCG2 (ATP binding cassette subfamily G member 2): enables, IBA; ISS
- ABCG5 (ATP binding cassette subfamily G member 5): enables, IBA; IEA

Genes annotated directly: enables, IEA; IBA (7):
- ABCB4 (ATP binding cassette subfamily B member 4)
- ABCB7 (ATP binding cassette subfamily B member 7)
- ABCB8 (ATP binding cassette subfamily B member 8)
- ABCD1 (ATP binding cassette subfamily D member 1)
- ABCD2 (ATP binding cassette subfamily D member 2)
- ABCD3 (ATP binding cassette subfamily D member 3)
- ABCG8 (ATP binding cassette subfamily G member 8)

Genes annotated directly: enables, IBA (12):
ABCA1, ABCA12, ABCA13, ABCA2, ABCA3, ABCA4, ABCA5, ABCA6, ABCA7, ABCA8, ABCA9, ABCD4

Genes annotated directly: enables, IEA (19):
ABCB1 ABCB10 ABCB11 ABCB6 ABCB9 ABCC2 ABCC3 ABCC4 ABCC6 ABCC9 ATG9A ATP13A1 ATP13A2 ATP13A3 MAMU-DOB PSMB8 RALBP1 TAP1 TAP2

Further genes annotated to more specific terms (62):
ATP6V0E2 DPH2 ATP13A5 ATP6V1F ABCC8 ATP6V1G3 ATP6V0D2 CFTR ABCG1 ATP6V0B TCIRG1 ATP2C1 ATP1A1 ATP6V0D1 ATP13A4 ATP6V1E2 ATP2C2 LOC114677611 ATP1A4 ATP2A3 ABCC12 ATP2A2 ATP6V1B1 F7E5P0 ATP6V1E1
ATP6V1B2 LMBRD1 ATP1A3 LOC107000847 TMEM94 ABCC10 ATP12A ATP6V1C2 ATP6V0A1 ABCC13 LOC712644 ATP6V1A ABCC5 ATP7B ATP4A ABCC1 ATP6V0A2 ABCC11 SLC36A1 ATP2B1 ATP2A1 ATP6V0C ATP6V1G2 ATP1A2 ATP6V1G1
ATP2B4 ATP6V1H ABCG4 ATP2B2 ATP7A ATP6V1C1 ATP6V0E1 ATP2B3 LOC114669790 ATP6V0A4 ATP1B1 ATP6V1D

Identifier: GO:0042626
Synonyms: ATP-coupled transmembrane transporter activity; ATP-dependent transmembrane transporter activity; ATPase activity, coupled to transmembrane movement of substances
Parent terms: is a primary active transmembrane transporter activity; is a ATP-dependent activity
Child terms with annotated genes: ATPase-coupled monoatomic cation transmembrane transporter activity (53); ATPase-coupled carboxylic acid transmembrane transporter activity (3); ATPase-coupled lipid transmembrane transporter activity (7); ATPase-coupled ion transmembrane transporter activity (29); P-type transmembrane transporter activity (23); ABC-type transporter activity (52)
